innate immune response activating cell surface receptor signaling pathway (GO:0002220)
Homo sapiens, miEAA, GO Annotations indirect mature

microRNAs (82):
- hsa-miR-6783-3p
- hsa-miR-6501-5p
- hsa-miR-6890-3p
- hsa-miR-1343-3p
- hsa-miR-6787-3p
- hsa-miR-4430
- hsa-miR-7851-3p
- hsa-miR-516b-3p
- hsa-miR-4772-3p
- hsa-miR-504-3p
- hsa-miR-3664-5p
- hsa-miR-3977
- hsa-miR-106a-3p
- hsa-miR-5196-5p
- hsa-miR-3666
- hsa-miR-301a-3p
- hsa-miR-6736-3p
- hsa-miR-7162-5p
- hsa-miR-5197-5p
- hsa-miR-10b-5p
- hsa-miR-7162-3p
- hsa-miR-4423-5p
- hsa-miR-586
- hsa-miR-516a-3p
- hsa-miR-4780
- hsa-miR-4433a-3p
- hsa-miR-4747-5p
- hsa-miR-92a-3p
- hsa-miR-4295
- hsa-miR-3074-5p
- hsa-miR-6780b-3p
- hsa-miR-1304-3p
- hsa-miR-6742-3p
- hsa-miR-4795-5p
- hsa-miR-92b-3p
- hsa-miR-32-5p
- hsa-miR-6516-5p
- hsa-miR-3652
- hsa-miR-544b
- hsa-miR-1267
- hsa-miR-7152-5p
- hsa-miR-6732-3p
- hsa-miR-10a-5p
- hsa-miR-301b-3p
- hsa-miR-3689d
- hsa-miR-500a-3p
- hsa-miR-6499-3p
- hsa-miR-5186
- hsa-miR-892c-5p
- hsa-miR-649
- hsa-miR-623
- hsa-miR-744-3p
- hsa-miR-7847-3p
- hsa-miR-490-3p
- hsa-miR-3156-5p
- hsa-miR-6809-5p
- hsa-miR-939-3p
- hsa-miR-4537
- hsa-miR-4768-3p
- hsa-miR-506-5p
- hsa-miR-942-3p
- hsa-miR-4646-5p
- hsa-miR-31-5p
- hsa-miR-363-3p
- hsa-miR-4742-3p
- hsa-miR-122-5p
- hsa-miR-367-5p
- hsa-miR-630
- hsa-miR-3135b
- hsa-miR-2115-5p
- hsa-miR-6851-5p
- hsa-miR-130b-3p
- hsa-miR-377-5p
- hsa-miR-130a-3p
- hsa-miR-367-3p
- hsa-miR-455-3p
- hsa-miR-25-3p
- hsa-miR-6852-5p
- hsa-miR-454-3p
- hsa-miR-6086
- hsa-miR-6849-3p
- hsa-miR-204-3p
